Escherichia phage Qbeta: curated Gene Ontology annotations
Source: UniProt-GOA
Evidence codes: ISS sequence or structural similarity

5'-3' RNA polymerase activity (molecular function, GO:0034062)
- O64308 (RNA-directed RNA polymerase subunit beta): enables, ISS
